Organism: Homo sapiens
Source: Harmonizome dataset GO Biological Process Annotations 2023
Set type: biological process
Association: gene-biological process associations from curated gene annotations
Measurement: association by literature curation

Genes (365):
ROBO1, TNC, VPS35, VEGFA, SCX, PRKAG1, BMP2, RHOXF1, TESC, LAMP3, VSTM2A, PARK7, ADM2, EMILIN1, IL38, CITED2, ZC3H12A, RGCC, BMP7, NFKBIA, SRY, GSK3B, ITGB8, NFE2L2, FGF1,
OCLN, WNT6, ERP29, CSF1, FGF17, CLDN19, TREM2, CDH5, MYLK2, CDH3, OLFM1, FGF20, ACTG2, VAMP3, DLL4, WNT7A, POU3F3, FOXD1, MTPN, ANXA2, P2RX7, HAND2, WARS1, NR0B2, SF3B4,
WT1, PKP3, SLC38A2, HCFC1, ADTRP, CNTN1, BMP6, MYD88, POU3F1, BRCA1, AGT, CTSH, PPM1F, RAB27A, BRAF, TLR3, DDX3X, WNT16, TRAPPC2B, DHX36, MED1, TFRC, WNT3A, SMO, ROCK2,
RPL11, RIPK1, BMP4, BMPR2, SMAD3, ANK3, CALCOCO1, ACTG1, GJA1, UHRF1, DKK1, IL6, GARS1, SRPK2, NTS, IGF1, CSF2, HSPA1B, MAPK7, NSF, MITF, DTX3L, AGTR1, LILRB1, EIF4G1,
GATA5, EGF, RAB29, MSN, MAPK8, HINFP, MTOR, TLR2, CNTF, RIGI, CTCFL, NTRK3, SOX9, PLCG2, GATA2, INHBA, ANKRD31, SLC22A2, PLSCR1, ACTA2, CD36, DNAJA4, TCF23, DNMT1, ETS1,
TLR6, EPHB2, GAS6, KLF2, PKP1, PPARG, CITED1, RHOXF2B, MT3, YAP1, PDCD10, MEF2C, NOG, CD46, RNF207, MED23, CALCR, NGF, PRKAA1, PHB1, PDE2A, DGKQ, TADA3, PIK3R3, TYROBP,
FER1L6, TSLIG3B, ATF4, RHOXF2, RBPJ, RLN2, ATF2, IL36B, PRKAB1, BMPR1B, LRP3, WFS1, AVPR2, LAMTOR5, HFE, PSG1, HPN, IL36G, FGF9, MAPK14, STAT3, PIK3CB, LGALS9, ZNF580, PIP,
RPS7, TICAM1, FGF6, IL4, DDRGK1, AKT1, NOS3, LEF1, ANGPT1, LIMS1, CYP27B1, ID2, SEC16B, PTPN1, TLR9, DLL1, MARK1, TGFB1, PRKN, HSPA1A, TSLIG3A, TP53, IFNGR1, RAMP2, NTSR1,
OVOL2, SNCA, EPB41L4B, EIF2AK3, CD34, NR1H2, PDCD5, CUX2, PPARGC1A, KLF4, APP, RPL5, LGALS9B, FGF3, GSK3A, CELF1, MYCN, HOXD3, FGF4, POPDC1, NR5A1, ATM, MMP8, WNT5A, NR1H3,
FGF19, PLA2G10, PIK3CD, TERF2, IL33, PTPN22, ITCH, NAT8B, CLU, RDX, PAX6, GPER1, IFNG, UBR5, GCGR, TTN, CD3E, ATP13A2, FGF21, ODAM, GSN, SCRIB, FGF18, MAPK9, CCL3,
SLC11A1, ROCK1, TLR4, PSG4, LGALS9C, SPRY2, AZU1, ITGAX, NKX2-1, RPL17, NWD1, FGF5, ACTA1, E2F1, NTRK2, RAMP3, PDGFB, MAP2K5, FUBP1, CD28, TTBK1, AMH, KRAS, MYOM1, ZNF804A,
DTNBP1, NKX3-1, INS, STOX1, OCRL, IL36A, LAPTM5, ALOX12B, ZPR1, CHRNA7, SFRP4, CLDN5, HOXA5, ANK2, TNF, FGF2, MBIP, MAP2K2, HMGA2, IL37, MUSK, CD74, SLC24A3, RPS3, OSR2,
PSEN1, SLC2A10, CTCF, CLEC7A, FGF8, MYC, CLDN3, FGF22, AGR2, TMEM119, FGFR4, HDAC1, GBA1, IL1B, TLE1, ZBTB7B, C1QTNF1, IL1A, DNMT3B, TWIST1, FGF7, PDCL3, BMPR1A, RELA, SOX11,
PID1, FGF10, SNF8, VSIR, ACTC1, HIF1A, EZR, CXCL8, WNT3, NAT8, RIMS1, TFAP2A, TGFBR1, SLC26A9, ECE1, FGF23, FN1, FGF16, FUBP3, MAZ, POU4F1, PF4, IL13, NOS1AP, AVP,
HMGN5, CRP, UXT, EGR1, HGS, AKR1B1, NOTCH1, MED26, RBMS3, MAPK11, ADAM19, OXSR1, PGR, MAP2K1, EPHX2

Set: positive regulation of macromolecule metabolic process
Any process that increases the frequency, rate or extent of the chemical reactions and pathways involving macromolecules, any molecule of high relative molecular mass, the structure of which essentially comprises the multiple repetition of units derived, actually or conceptually, from molecules of low relative molecular mass. (Gene Ontology, GO_0010604)
Link: http://amigo.geneontology.org/amigo/term/GO_0010604
